Regulator: WHSC1 (nuclear receptor binding SET domain protein 2)
Species: Homo sapiens
Database: RegNetwork

Targets (2):
- AR (androgen receptor)
- ID1 (inhibitor of DNA binding 1)
